Disease: Septic Peritonitis
Species: Mus musculus
Database: Rat Genome Database disease ontology annotations
Description: An inflammatory condition of the peritoneum that occurs secondary to microbial contamination.
Identifier: DOID:9007367
Parent terms: is a peritonitis
Evidence codes: IMP mutant phenotype; ISO sequence orthology

Genes annotated directly (11):
- Cd209b (CD209b antigen): susceptibility, IMP PMID:15583012
- Csf3 (colony stimulating factor 3 (granulocyte)): treatment, ISO PMID:8656607
- F2 (coagulation factor II): severity, IMP PMID:18927430
- F5 (coagulation factor V): disease progression, IMP PMID:25690763
- Il27 (interleukin 27): exacerbates, IMP PMID:16880260
- Il6 (interleukin 6): ISO PMID:19897171
- Kl (klotho): disease progression, IMP PMID:23364432
- Mir155 (microRNA 155): ISO PMID:28074870
- Pik3r1 (phosphoinositide-3-kinase regulatory subunit 1): treatment, IMP PMID:11850627
- Pten (phosphatase and tensin homolog): ameliorates, IMP PMID:21521784
- Serpinf1 (serine (or cysteine) peptidase inhibitor, clade F, member 1): ISO PMID:8869327
